tetrahydrofolate interconversion
Gallus gallus, Gene Ontology annotations

The chemical reactions and pathways by which one-carbon (C1) units are transferred between tetrahydrofolate molecules, to synthesize other tetrahydrofolate molecules.

Identifier: GO:0035999
Synonyms: folate cycle; folate transformations
Parent terms: is a one-carbon metabolic process; is a tetrahydrofolate biosynthetic process
Aspect: biological process
Evidence codes: IBA biological aspect of ancestor; IEA electronic annotation

Genes annotated directly (4):
- MTHFD2 (methylenetetrahydrofolate dehydrogenase (NADP+ dependent) 2, methenyltetrahydrofolate cyclohydrolase): involved in, IBA
- MTHFD2L (methylenetetrahydrofolate dehydrogenase (NADP+ dependent) 2 like): involved in, IBA
- MTHFD1 (methylenetetrahydrofolate dehydrogenase, cyclohydrolase and formyltetrahydrofolate synthetase 1): involved in, IBA; IEA
- MTHFS (methenyltetrahydrofolate synthetase): involved in, IBA; IEA

Genes annotated directly: involved in, IEA (4):
- MTHFD1L (methylenetetrahydrofolate dehydrogenase (NADP+ dependent) 1 like)
- SHMT1 (serine hydroxymethyltransferase 1)
- TYMS (thymidylate synthetase)
- MTHFR (methylenetetrahydrofolate reductase)
